Phenotype: abnormal nervous system physiology
Species: Mus musculus
Database: Mouse Genome Informatics, Mammalian Phenotype annotations of single-gene genotypes
Description: any functional anomaly of the extensive, intricate network of electochemical structures in the body that is comprised of the brain, spinal cord, nerves, ganglia and parts of the receptor organs that receive and interpret stimuli and transmit impulses to effector organs to control body functions
Identifier: MP:0003633
Parent terms: is a nervous system phenotype
Child terms with annotated genes: abnormal myelination (165); abnormal somatosensory cortex physiology (4); intracranial hemorrhage (101); seizures (379); abnormal nervous system electrophysiology (335); abnormal sensorimotor gating (23); abnormal response to CNS ischemic injury (83); abnormal glial cell physiology (101); abnormal central pattern generator function (12); abnormal neuron physiology (592); abnormal nervous system regeneration (22); abnormal blood-brain barrier function (23); abnormal somatic nervous system physiology (83); spinal hemorrhage (18); CNS inflammation (47); abnormal blood-cerebrospinal fluid barrier function (2); abnormal autonomic nervous system physiology (40); abnormal ependyma motile cilium physiology (18); abnormal neuronal stem cell physiology (16); increased neural tube apoptosis (31); abnormal embryonic neuroepithelial cell proliferation (16); increased spinal cord apoptosis (6); abnormal neuroendocrine gland physiology (31); abnormal blood-retina barrier function (3); abnormal response to nerve crush injury (1); abnormal brain physiology (175); abnormal synaptic physiology (1076); abnormal cerebrospinal fluid physiology (10)
Further genes annotated only to more specific terms: 2111

Genes whose perturbation gives this phenotype (140):
- Abcd1 (ATP-binding cassette, sub-family D member 1): Abcd1<tm1Kds>/Y PMID:15489218
- Abcd2 (ATP-binding cassette, sub-family D member 2): Abcd2<tm1Apuj>/Abcd2<tm1Apuj> PMID:16223892
- Adgra2 (adhesion G protein-coupled receptor A2): Adgra2<tm1Cjku>/Adgra2<tm1Cjku> PMID:21071672
- Adgrl1 (adhesion G protein-coupled receptor L1): Adgrl1<tm1Sud>/Adgrl1<tm1Sud> PMID:11741895
- Aff3 (AF4/FMR2 family, member 3): Aff3<em1Andg>/Aff3<em1Andg> PMID:33961779
- Ap3b1 (adaptor-related protein complex 3, beta 1 subunit): Ap3b1<tm1Sms>/Ap3b1<tm1Sms> PMID:15537701
- Ap3b2 (adaptor-related protein complex 3, beta 2 subunit): Ap3b2<tm1Bur>/Ap3b2<tm1Bur> PMID:15537701
- Ap3d1 (adaptor-related protein complex 3, delta 1 subunit): Ap3d1<mh>/Ap3d1<mh> PMID:15537701
- Apod (apolipoprotein D): Apod<tm1Dsan>/Apod<tm1Dsan> PMID:18419796
- Aqp4 (aquaporin 4): Aqp4<tm1Gghu>/Aqp4<tm1Gghu> PMID:16797122
- Arc (activity regulated cytoskeletal-associated protein): Arc<tm1Stl>/Arc<tm1Stl> PMID:16873068
- B4galnt1 (beta-1,4-N-acetyl-galactosaminyl transferase 1): B4galnt1<tm1Sia>/B4galnt1<tm1Sia> PMID:8855236
- Bace1 (beta-site APP cleaving enzyme 1): Bace1<tm1Psa>/Bace1<tm1Psa> PMID:15987683
- Bbc3 (BCL2 binding component 3): Bbc3<tm1Gpz>/Bbc3<tm1Gpz> PMID:14585359
- Bdnf (brain derived neurotrophic factor): Bdnf<tm1Bail>/Bdnf<tm1Bail> PMID:19293383; Bdnf<tm1Krj>/Bdnf<tm1Krj> PMID:22492034
- Bhlhe22 (basic helix-loop-helix family, member e22): Bhlhe22<tm1Meg>/Bhlhe22<tm1Meg> PMID:20346763
- Btbd9 (BTB domain containing 9): Btbd9<Gt(RRE078)Byg>/Btbd9<Gt(RRE078)Byg> PMID:31715135
- Cacna1a (calcium channel, voltage-dependent, P/Q type, alpha 1A subunit): Cacna1a<tm1Fcr>/Cacna1a<tm1Fcr> PMID:11344116; Cacna1a<tg>/Cacna1a<tg> PMID:25855180; Cacna1a<tg-rol>/Cacna1a<tg-rol> PMID:1486501; 1 more
- Cacna1c (calcium channel, voltage-dependent, L type, alpha 1C subunit): Cacna1c<tm1Jst>/Cacna1c<tm1Jst> PMID:15146240
- Cacna1g (calcium channel, voltage-dependent, T type, alpha 1G subunit): Cacna1g<tm1Hssh>/Cacna1g<tm1Hssh> PMID:11498049
- Cacna2d3 (calcium channel, voltage-dependent, alpha2/delta subunit 3): Cacna2d3<tm1Pngr>/Cacna2d3<tm1Pngr> PMID:21074052
- Casp6 (caspase 6): Casp6<tm1.2Xen>/Casp6<tm1.2Xen> PMID:22262731
- Ccdc85c (coiled-coil domain containing 85C): Ccdc85c<hhy>/Ccdc85c<hhy> PMID:15283996
- Ccr5 (C-C motif chemokine receptor 5): Ccr5<tm1Kuz>/Ccr5<tm1Kuz> PMID:16841089
- Cd40lg (CD40 ligand): Cd40lg<tm1Imx>/Cd40lg<tm1Imx> PMID:15071493
- Cep135 (centrosomal protein 135): Cep135<em2Mama>/Cep135<em2Mama> PMID:34237032
- Chrna4 (cholinergic receptor, nicotinic, alpha polypeptide 4): Chrna4<tm1Jbou>/Chrna4<+> PMID:17146052; Chrna4<tm1Jbou>/Chrna4<tm1Jbou> PMID:17146052; Chrna4<tm2Jbou>/Chrna4<+> PMID:17146052; 1 more
- Clcf1 (cardiotrophin-like cytokine factor 1): Clcf1<tm1Zou>/Clcf1<tm1Zou> PMID:19098279
- Clcn3 (chloride channel, voltage-sensitive 3): Clcn3<tm1Lamb>/Clcn3<tm1Lamb> PMID:12470859; Clcn3<tm1Tjj>/Clcn3<tm1Tjj> PMID:11182090
- Cnr1 (cannabinoid receptor 1): Cnr1<tm1Map>/Cnr1<tm1Map> PMID:20080779
- Cstb (cystatin B): Cstb<tm1Rm>/Cstb<tm1Rm> PMID:11555622
- Cxcr4 (C-X-C motif chemokine receptor 4): Cxcr4<tm1Qma>/Cxcr4<tm1Qma> PMID:16841089
- Del(16Dgcr2-Hira)3Aam: Del(16Dgcr2-Hira)3Aam/+ PMID:20360742
- Dlk2 (delta like non-canonical Notch ligand 2): Dlk2<tm1.1Geno>/Dlk2<tm1.1Geno> PMID:28863347
- Dst (dystonin): Dst<Tg4>/Dst<Tg4> PMID:9570777; Dst<dt-27J>/Dst<dt-27J> PMID:12859670
- Egr3 (early growth response 3): Egr3<tm1Jmi>/Egr3<tm1Jmi> PMID:11978828
- Eif2b5 (eukaryotic translation initiation factor 2B, subunit 5 epsilon): Eif2b5<tm1.1Sidr>/Eif2b5<tm1.1Sidr> PMID:30624206; Eif2b5<tm2.1Sidr>/Eif2b5<tm2.1Sidr> PMID:30624206
- Fgf14 (fibroblast growth factor 14): Fgf14<tm1Dor>/Fgf14<tm1Dor> PMID:12123606
- Filip1 (filamin A interacting protein 1): Filip1<tm1Msat>/Filip1<tm1Msat> PMID:25220605
- Galc (galactosylceramidase): Galc<twi>/Galc<twi> PMID:6306338
- Gjb6 (gap junction protein, beta 6): Gjb6<tm1Kwi>/Gjb6<tm1Kwi> PMID:12911759; Gjb6<tm1Kwi>/Gjb6<+> PMID:12911759
- Gnao1 (guanine nucleotide binding protein, alpha O): Gnao1<tm2.1Rneu>/Gnao1<+> PMID:24700286
- Gng7 (guanine nucleotide binding protein (G protein), gamma 7): Gng7<tm1Lex>/Gng7<tm1Lex> PMID:12488442
- Gpr88 (G-protein coupled receptor 88): Gpr88<tm1.2Ics>/Gpr88<tm1.2Ics> PMID:26188600
- Grin1 (glutamate receptor, ionotropic, NMDA1 (zeta 1)): Grin1<tm1Blt>/Grin1<tm1Blt> PMID:10818139; Grin1<tm2Blt>/Grin1<tm2Blt> PMID:10818139
- Grin2b (glutamate receptor, ionotropic, NMDA2B (epsilon 2)): Grin2b<tm1Tya>/Grin2b<tm1Tya> PMID:16710293; Grin2b<em1Weya>/Grin2b<em1Weya> PMID:34433031
- Grn (granulin): Grn<tm1.1Geno>/Grn<tm1.1Geno> PMID:22733568
- Gtf2ird1 (general transcription factor II I repeat domain-containing 1): Gtf2ird1<tm1Hrd>/Gtf2ird1<tm1Hrd> PMID:20007321
- Hacl2 (2-hydroxyacyl-CoA lyase 2): Ilvbl<em1(IMPC)Bay>/Ilvbl<em1(IMPC)Bay> PMID:38987239
- Hapln2 (hyaluronan and proteoglycan link protein 2): Hapln2<tm1Ooh>/Hapln2<tm1Ooh> PMID:20181608
- Hexa (hexosaminidase A): Hexa<tm1Grv>/Hexa<tm1Grv> PMID:8789434
- Hexb (hexosaminidase B): Hexb<tm1Grv>/Hexb<tm1Grv> PMID:8789434
- Homer1 (homer scaffolding protein 1): Homer1<tm1Mhd>/Homer1<tm1Mhd> PMID:15294147
- Homer2 (homer scaffolding protein 2): Homer2<tm1Mhd>/Homer2<tm1Mhd> PMID:15294147
- Hrh3 (histamine receptor H3): Hrh3<tm1Twl>/Hrh3<tm1Twl> PMID:12130692
- Htr1a (5-hydroxytryptamine (serotonin) receptor 1A): Htr1a<tm1Rhn>/Htr1a<tm1Rhn> PMID:20152131
- Htt (huntingtin): Htt<tm4Mem>/Htt<tm4Mem> PMID:15935052; Htt<tm5Mem>/Htt<tm5Mem> PMID:15935052
- Igf1 (insulin-like growth factor 1): Igf1<tm1Ts>/Igf1<tm1Ts> PMID:7718235
- Il6 (interleukin 6): Il6<tm1Kopf>/Il6<tm1Kopf> PMID:19436757
- Ip6k3 (inositol hexaphosphate kinase 3): Ip6k3<tm1.1Snyd>/Ip6k3<tm1.1Snyd> PMID:26245967
- Itm2b (integral membrane protein 2B): Itm2b<tm1.1Ldad>/Itm2b<tm1.1Ldad> PMID:18753367
- Jam3 (junction adhesion molecule 3): Jam3<tm1Rha>/Jam3<tm1Rha> PMID:23029139
- jpl: jpl/jpl
- Kcnk5 (potassium channel, subfamily K, member 5): Kcnk5<Gt(KST024)Byg>/Kcnk5<Gt(KST024)Byg> PMID:20133877
- Kdm6b (KDM1 lysine (K)-specific demethylase 6B): Kdm6b<Gt(XB814)Byg>/Kdm6b<Gt(XB814)Byg> PMID:23103168
- Kif1a (kinesin family member 1A): Kif1a<tm1Noh>/Kif1a<tm1Noh> PMID:9548721
- Kl (klotho): Kl<kl>/Kl<kl> PMID:12475907
- Kptn (kaptin): Kptn<tm1a(EUCOMM)Wtsi>/Kptn<tm1a(EUCOMM)Wtsi> PMID:37437211
- Lynx1 (Ly6/neurotoxin 1): Lynx1<tm1Htz>/Lynx1<tm1Htz> PMID:16950157
- Mafb (MAF bZIP transcription factor B): Mafb<tm1Mhs>/Mafb<tm1Mhs> PMID:14513037
- Malat1 (metastasis associated lung adenocarcinoma transcript 1 (non-coding RNA)): Malat1<tm1.2Dlsp>/Malat1<tm1.2Dlsp> PMID:28093478
- Mecp2 (methyl CpG binding protein 2): Mecp2<tm1.1Bird>/Y PMID:24735673
- Mfsd2a (MFSD2 lysolipid transporter A, lysophospholipid): Mfsd2a<tm1Dls>/Mfsd2a<tm1Dls> PMID:27008858
- Mkln1 (muskelin 1, intracellular mediator containing kelch motifs): Mkln1<Gt(OST448976)Lex>/Mkln1<Gt(OST448976)Lex> PMID:21482357
- mneu (motor neuron disease): mneu/mneu PMID:6652503
- Mpz (myelin protein zero): Mpz<tm1Msch>/Mpz<+> PMID:10632602
- Myd88 (myeloid differentiation primary response gene 88): Myd88<tm1Aki>/Myd88<tm1Aki> PMID:17591966
- Napepld (N-acyl phosphatidylethanolamine phospholipase D): Napepld<tm1Crv>/Napepld<tm1Crv> PMID:16605240
- Ncald (neurocalcin delta): Ncald<tm1.1(KOMP)Vlcg>/Ncald<tm1.1(KOMP)Vlcg> PMID:30853885
- Ndrg4 (N-myc downstream regulated gene 4): Ndrg4<tm1Myta>/Ndrg4<tm1Myta> PMID:21636852
- Nos1 (nitric oxide synthase 1, neuronal): Nos1<tm1Plh>/Nos1<tm1Plh> PMID:15381772; Nos1<tm1Plh>/Nos1<tm1Plh> PMID:12781920
- Nos3 (nitric oxide synthase 3, endothelial cell): Nos3<tm1Plh>/Nos3<tm1Plh> PMID:12781920
- Nrp2 (neuropilin 2): Nrp2<tm1.2Mom>/Nrp2<+> PMID:18657176
- Nrxn1 (neurexin I): Nrxn1<tm1Sud>/Nrxn1<tm1Sud> PMID:11741895
- Oprm1 (opioid receptor, mu 1): Oprm1<tm1Loh>/Oprm1<tm1Loh> PMID:15893889
- Oxct1 (3-oxoacid CoA transferase 1): Oxct1<tm1a(KOMP)Wtsi>/Oxct1<tm1a(KOMP)Wtsi> PMID:21209089
- Parl (presenilin associated, rhomboid-like): Parl<tm1.1Bdes>/Parl<tm1.1Bdes> PMID:16839884
- Pask (PAS domain containing serine/threonine kinase): Pask<tm1Weng>/Pask<tm1Weng> PMID:18509100
- Pfdn5 (prefoldin 5): Pfdn5<nmf5a>/Pfdn5<nmf5a> PMID:20956523
- Phyh (phytanoyl-CoA hydroxylase): Phyh<tm1Safe>/Phyh<tm1Safe> PMID:19004801
- Pink1 (PTEN induced putative kinase 1): Pink1<tm1Shn>/Pink1<tm1Shn> PMID:17563363
- Plcb4 (phospholipase C, beta 4): Plcb4<tm1Tyo>/Plcb4<tm1Tyo> PMID:11551922
- Plg (plasminogen): Plg<tm1Jld>/Plg<tm1Jld> PMID:9275201
- Plppr4 (phospholipid phosphatase related 4): Plppr4<tm1Roni>/Plppr4<tm1Roni> PMID:19766573
- Prkacb (protein kinase, cAMP dependent, catalytic, beta): Prkacb<tm2Gsm>/Prkacb<tm2Gsm> PMID:12139926
- Prmt8 (protein arginine N-methyltransferase 8): Prmt8<tm1d(EUCOMM)Wtsi>/Prmt8<tm1d(EUCOMM)Wtsi> PMID:26665171; Prmt8<tm1d(EUCOMM)Wtsi>/Prmt8<+> PMID:26665171
- Psap (prosaposin): Psap<tm2Ggb>/Psap<tm2Ggb> PMID:18480170
- Ptger2 (prostaglandin E receptor 2 (subtype EP2)): Ptger2<tm1Brey>/Ptger2<tm1Brey> PMID:12423256
- Pts (6-pyruvoyl-tetrahydropterin synthase): Pts<tm1Ich>/Pts<tm1Ich> PMID:11517215
- Ranbp2 (RAN binding protein 2): Ranbp2<Gt(pGT0pfs)630Wcs>/Ranbp2<+> PMID:17069463
- Rora (RAR-related orphan receptor alpha): Rora<sg>/Rora<sg> PMID:2901364
- Rtn4 (reticulon 4): Rtn4<tm1Matl>/Rtn4<tm1Matl> PMID:12718856
- Sarm1 (sterile alpha and HEAT/Armadillo motif containing 1): Sarm1<tm1.1Diam>/Sarm1<tm1.1Diam> PMID:23499490
- Scyl1 (SCY1-like 1 (S. cerevisiae)): Scyl1<mdf>/Scyl1<mdf>
- Sh2d3c (SH2 domain containing 3C): Sh2d3c<tm1.1Ebp>/Sh2d3c<tm1.1Ebp> PMID:20881139
- Sh3kbp1 (SH3-domain kinase binding protein 1): Sh3kbp1<tm1Ivdi>/Sh3kbp1<tm1Ivdi> PMID:20551902
- Shank2 (SH3 and multiple ankyrin repeat domains 2): Shank2<tm1Mgle>/Shank2<tm1Mgle> PMID:22699620
- Six1 (sine oculis-related homeobox 1): Six1<tm2Kwk>/Six1<tm2Kwk> PMID:16938278
- Slc17a5 (solute carrier family 17 (anion/sugar transporter), member 5): Slc17a5<tm1Lex>/Slc17a5<tm1Lex> PMID:20007460
- Slc17a6 (solute carrier family 17 (sodium-dependent inorganic phosphate cotransporter), member 6): Slc17a6<tm1.1Kldr>/Slc17a6<tm1.1Kldr> PMID:17122055
- Slc17a7 (solute carrier family 17 (sodium-dependent inorganic phosphate cotransporter), member 7): Slc17a7<tm1Bros>/Slc17a7<+> PMID:17241289
- Slc18a2 (solute carrier family 18 (vesicular monoamine), member 2): Slc18a2<tm2Kmo>/Slc18a2<tm2Kmo> PMID:19553450
- Slc1a3 (solute carrier family 1 (glial high affinity glutamate transporter), member 3): Slc1a3<tm1Kta>/Slc1a3<tm1Kta> PMID:9753165
- Slc25a12 (solute carrier family 25 (mitochondrial carrier, Aralar), member 12): Slc25a12<Gt(OST123999)Lex>/Slc25a12<Gt(OST123999)Lex> PMID:23216354; Slc25a12<Gt(OST123999)Lex>/Slc25a12<+> PMID:23216354
- Slc6a2 (solute carrier family 6 (neurotransmitter transporter, noradrenalin), member 2): Slc6a2<tm1Mca>/Slc6a2<tm1Mca> PMID:10769386
- Slc6a7 (solute carrier family 6 (neurotransmitter transporter, L-proline), member 7): Slc6a7<tm1Veul>/Slc6a7<tm1Veul> PMID:30177871
- Slc6a9 (solute carrier family 6 (neurotransmitter transporter, glycine), member 9): Slc6a9<tm1Betz>/Slc6a9<tm1Betz> PMID:14622582; Slc6a9<tm1Jtc>/Slc6a9<tm1Jtc> PMID:15159536; Slc6a9<tm1Jtc>/Slc6a9<+> PMID:15159536
- Slc7a10 (solute carrier family 7 (cationic amino acid transporter, y+ system), member 10): Slc7a10<tm1Dgen>/Slc7a10<tm1Dgen> PMID:17432963
- Slc9a5 (solute carrier family 9 (sodium/hydrogen exchanger), member 5): Slc9a5<tm1Smoc>/Slc9a5<tm1Smoc> PMID:28981195
- Slitrk1 (SLIT and NTRK-like family, member 1): Slitrk1<tm1Jaru>/Slitrk1<tm1Jaru> PMID:18794888
- Sox2 (SRY (sex determining region Y)-box 2): Sox2<tm2Skn>/Sox2<tm3Skn> PMID:15240551
- Srr (serine racemase): Srr<tm1.2Jtc>/Srr<tm1.2Jtc> PMID:19065142; Srr<tm1.2Jtc>/Srr<+> PMID:19065142
- Stx1a (syntaxin 1A (brain)): Stx1a<tm1Tfuj>/Stx1a<tm1Tfuj> PMID:20576034
- Tacr1 (tachykinin receptor 1): Tacr1<tm1Sph>/Tacr1<tm1Sph> PMID:10954331
- Tfam (transcription factor A, mitochondrial): Tfam<tm1.1Lrsn>/Tfam<tm1.1Lrsn> PMID:9500544
- Thoc2 (THO complex 2): Thoc2<em1Gecz>/Y PMID:38331934
- Thop1 (thimet oligopeptidase 1): Thop1<Gt(CSG163)Byg>/Thop1<Gt(CSG163)Byg> PMID:31431000
- Tlx3 (T cell leukemia, homeobox 3): Tlx3<tm1Sjk>/Tlx3<tm1Sjk> PMID:10700185
- tm (tremulous): tm/tm PMID:14086174
- Tmem184b (transmembrane protein 184b): Tmem184b<Gt(IST10294F4)Tigm>/Tmem184b<Gt(IST10294F4)Tigm> PMID:27122027
- Tnfrsf1a (tumor necrosis factor receptor superfamily, member 1a): Tnfrsf1a<tm1Imx>/Tnfrsf1a<tm1Imx> PMID:16988041
- Trim71 (tripartite motif-containing 71): Trim71<em1Ktka>/Trim71<+> PMID:35379995
- Trpa1 (transient receptor potential cation channel, subfamily A, member 1): Trpa1<tm1Jul>/Trpa1<tm1Jul> PMID:16564016; Trpa1<tm1Jul>/Trpa1<+> PMID:16564016
- Ttll1 (tubulin tyrosine ligase-like 1): Ttll1<tm1Seto>/Ttll1<tm1Seto> PMID:37238654
- Ttll7 (tubulin tyrosine ligase-like family, member 7): Ttll7<tm1Seto>/Ttll7<tm1Seto> PMID:37238654
- Usp14 (ubiquitin specific peptidase 14): Usp14<nmf375>/Usp14<nmf375> PMID:24358326
- Utrn (utrophin): Utrn<tm1Jrs>/Utrn<tm1Jrs> PMID:12028357
- Vps54 (VPS54 GARP complex subunit): Vps54<wr>/Vps54<wr> PMID:1117319
- Vsx2 (visual system homeobox 2): Vsx2<tm1.1(DTA)Kash>/Vsx2<+> PMID:18940589
- Wdr62 (WD repeat domain 62): Wdr62<Gt(AF0003)Wtsi>/Wdr62<Gt(AF0003)Wtsi> PMID:24875059
